mitochondrial [2Fe-2S] assembly complex
Macaca mulatta, Gene Ontology annotations

A protein complex capable of forming 2Fe-2S clusters in mitochondria. In humans it consists of ISCU, NFS1, LYRM4, NDUFAB1 and FXN.

Identifier: GO:0099128
Synonyms: mitochondrial ISCU complex
Parent terms: is a mitochondrial protein-containing complex; is a L-cysteine desulfurase complex; is a iron-sulfur cluster assembly complex
Aspect: cellular component
Evidence codes: IEA electronic annotation

Genes annotated directly (3):
- FXN (frataxin): part of, IEA
- ISCU (iron-sulfur cluster assembly enzyme): part of, IEA
- NFS1 (NFS1 cysteine desulfurase): part of, IEA
